Gene list: chitinase
Organism: Homo sapiens
Source: Harmonizome dataset GeneRIF Biological Term Annotations
Set type: biological term
Association: gene-biological term associations from literature-supported statements describing functions of genes
Measurement: association by literature curation

Genes (11):
- CHI3L1 (chitinase 3 like 1)
- CHI3L2 (chitinase 3 like 2)
- CHIA (chitinase acidic)
- CHIT1 (chitinase 1)
- CXCL8 (C-X-C motif chemokine ligand 8)
- MUC16 (mucin 16, cell surface associated)
- MUC2 (mucin 2, oligomeric mucus/gel-forming)
- MUC5AC (mucin 5AC, oligomeric mucus/gel-forming)
- MUC5B (mucin 5B, oligomeric mucus/gel-forming)
- NOD2 (nucleotide binding oligomerization domain containing 2)
- STAT3 (signal transducer and activator of transcription 3)
